Organism: Macaca mulatta
Source: Gene Ontology annotations
Aspect: biological process
Evidence codes: IEA electronic annotation

Genes annotated directly: involved in, IEA (5):
- DDRGK1 (DDRGK domain containing 1)
- UBA5 (ubiquitin like modifier activating enzyme 5)
- UFM1 (ubiquitin fold modifier 1)
- UFC1 (ubiquitin-fold modifier conjugating enzyme 1)
- UFL1 (UFM1 specific ligase 1)

GO term: protein K69-linked ufmylation
A protein ufmylation process in which a polymer of the ubiquitin-like protein UFM1 is formed by linkages between lysine residues at position 69 of the UFM1 monomers, is added to a protein.
Identifier: GO:1990592
Parent terms: is a protein polyufmylation
